Organism: Homo sapiens
Source: miEAA, GO Annotations indirect mature

microRNAs (61):
hsa-let-7b-5p hsa-miR-10a-5p hsa-miR-1207-5p hsa-miR-124-3p hsa-miR-1255a hsa-miR-1255b-5p hsa-miR-1260b hsa-miR-128-3p hsa-miR-1284 hsa-miR-139-3p hsa-miR-140-3p hsa-miR-16-5p hsa-miR-185-5p hsa-miR-1909-3p hsa-miR-192-5p hsa-miR-193b-3p hsa-miR-2115-3p hsa-miR-215-5p hsa-miR-216a-3p hsa-miR-26b-5p hsa-miR-3138 hsa-miR-3150b-3p hsa-miR-3153 hsa-miR-329-3p hsa-miR-335-5p
hsa-miR-3619-3p hsa-miR-362-3p hsa-miR-3681-3p hsa-miR-3941 hsa-miR-412-3p hsa-miR-4306 hsa-miR-4311 hsa-miR-4428 hsa-miR-448 hsa-miR-4643 hsa-miR-4644 hsa-miR-4689 hsa-miR-4709-5p hsa-miR-4731-3p hsa-miR-4763-3p hsa-miR-4776-5p hsa-miR-4784 hsa-miR-4786-5p hsa-miR-4789-5p hsa-miR-4800-5p hsa-miR-4801 hsa-miR-484 hsa-miR-548c-3p hsa-miR-603 hsa-miR-615-3p
hsa-miR-6722-3p hsa-miR-6733-5p hsa-miR-6739-5p hsa-miR-6783-5p hsa-miR-6844 hsa-miR-6858-5p hsa-miR-7114-5p hsa-miR-7974 hsa-miR-8068 hsa-miR-8485 hsa-miR-92a-3p

microRNA set: L-alanine import across plasma membrane (GO:1904273)
